GO term: histone H3K9 deacetylase activity, NAD-dependent
Species: Canis lupus familiaris
Database: Gene Ontology annotations
Description: Catalysis of the reaction: histone H3 N6-acetyl-L-lysine (position 9) + NAD+ + H2O = histone H3 L-lysine (position 9) + 2''-O-acetyl-ADP-D-ribose + nicotinamide. This reaction transfers an acetyl group attached to a lysine residue in H3K9 to NAD, producing nicotinamide.
Identifier: GO:0046969
Synonyms: NAD-dependent H3-K9 histone deacetylase activity; NAD-dependent histone deacetylase activity (H3-K9 specific); NAD-dependent histone H3K9 deacetylase activity
Parent terms: is a histone deacetylase activity, NAD-dependent; is a histone H3K deacetylase activity
Aspect: molecular function
Evidence codes: IBA biological aspect of ancestor; IEA electronic annotation

Genes annotated directly (2):
- SIRT1 (sirtuin 1): enables, IBA
- SIRT6 (sirtuin 6): enables, IBA; IEA
